Organism: Gallus gallus
Source: miEAA, miRBase Seed family mature

microRNAs (2):
gga-miR-181a-5p gga-miR-181b-5p

microRNA set: ACAUUCA
